# resistance to chemicals: increased (miltefosine)

Organism: Candida albicans SC5314
Source: Candida Genome Database phenotype annotations

Genes whose perturbation gives this phenotype (5):
- TAC1 (Tac1p): overexpression, homozygous diploid, classical genetics PMID:38860767; gain of function, homozygous diploid, classical genetics PMID:38860767
- LEM3 (Lem3p): null, homozygous diploid, classical genetics PMID:41914745; null, homozygous diploid, classical genetics PMID:16078083; null, heterozygous diploid, classical genetics, phenotype is intermediate between that of wild type and the homozygous null mutant PMID:16078083
- OSH2: null, homozygous diploid, classical genetics PMID:40698822
- ERG6 (sterol 24-C-methyltransferase): null, homozygous diploid, classical genetics PMID:40698822
- ZNC1 (Znc1p): overexpression, homozygous diploid, classical genetics PMID:38860767

Parent terms: is a resistance to chemicals: increased
